primary methylamine oxidase activity
Xenopus laevis, Gene Ontology annotations

Catalysis of the reaction: a primary methyl amine + H2O + O2 = an aldehyde + H2O2 + NH4+.

Identifier: GO:0008131
Synonyms: primary-amine:oxygen oxidoreductase (deaminating) activity
Parent terms: is a monoamine oxidase activity
Child terms with annotated genes: L-amino-acid oxidase activity (1); D-amino-acid oxidase activity (2)
Aspect: molecular function
Evidence codes: IEA electronic annotation

Genes annotated directly: enables, IEA (4):
aoc1.S, aoc3.L, aoc3.S, maoa.L

Further genes annotated to more specific terms (3):
il4i1.L, dao.L, ddo.L
